CHRNB2 (cholinergic receptor nicotinic beta 2 subunit)
Homo sapiens, LncTarD

Positively regulated targets (3):
- IL6 (interleukin 6): Dry eye syndrome, inflammatory response(+); PMID 34957168
- TNF (tumor necrosis factor): Dry eye syndrome, inflammatory response(+); PMID 34957168
- IL-1ª┬: Dry eye syndrome, inflammatory response(+); PMID 34957168
